Set: ECM16
Species: Saccharomyces cerevisiae
Database: YeastEnrichr library PPI Hubs BioGRID 2018
Set type: interaction partners of the named gene

Genes (58):
- ASF2 (Asf2p)
- BMS1 (GTPase BMS1)
- BUD21 (Bud21p)
- BUD23 (18S rRNA (guanine1575-N7)-methyltransferase)
- CBC2 (nuclear cap-binding protein subunit CBC2)
- CCR4 (CCR4-NOT core exoribonuclease subunit CCR4)
- CCT8 (chaperonin-containing T-complex subunit CCT8)
- DHH1 (DExD/H-box ATP-dependent RNA helicase DHH1)
- ECM16 (ATP-dependent RNA helicase ECM16)
- ENP1 (snoRNA-binding rRNA-processing protein ENP1)
- ESF2 (RNA-binding ATPase activator ESF2)
- FAF1 (Faf1p)
- GIS2 (mRNA-binding translational activator GIS2)
- HSP82 (Hsp90 family chaperone HSP82)
- KRR1 (ribosome biosynthesis protein KRR1)
- LEA1 (U2 snRNP complex subunit LEA1)
- MMS22 (Mms22p)
- MPP10 (rRNA-processing protein MPP10)
- MRPS5 (mitochondrial 37S ribosomal protein uS5m MRPS5)
- MSL5 (mRNA splicing protein MSL5)
- MUD1 (Mud1p)
- MUD2 (Mud2p)
- NAM8 (Nam8p)
- NOC2 (mRNA-binding ribosome synthesis protein NOC2)
- NOC4 (ribosome biosynthesis protein NOC4)
- NOP14 (snoRNA-binding rRNA-processing protein NOP14)
- NOP19 (Nop19p)
- NOP58 (RNA-processing protein NOP58)
- NOP6 (Nop6p)
- PHO23 (Pho23p)
- PUF3 (mRNA-binding protein PUF3)
- PWP2 (snoRNA-binding rRNA-processing protein PWP2)
- RAD53 (serine/threonine/tyrosine protein kinase RAD53)
- RCL1 (rRNA-processing endoribonuclease)
- RPC82 (DNA-directed RNA polymerase III subunit C82)
- RPF2 (rRNA-binding ribosome biosynthesis protein RPF2)
- RRP45 (exosome non-catalytic core subunit RRP45)
- RRP5 (Rrp5p)
- RRP9 (ribosomal RNA-processing protein RRP9)
- RRS1 (ribosome biogenesis protein RRS1)
- SAW1 (DNA-binding protein SAW1)
- SBP1 (Sbp1p)
- SDS3 (Sds3p)
- SKI6 (exosome non-catalytic core subunit SKI6)
- SNR17A (ncRNA)
- SSA1 (Hsp70 family ATPase SSA1)
- SSA2 (Hsp70 family chaperone SSA2)
- SSB1 (Hsp70 family ATPase SSB1)
- SSB2 (Hsp70 family ATPase SSB2)
- TRM112 (RNA methylation protein TRM112)
- ULP2 (SUMO protease ULP2)
- UME1 (Ume1p)
- URN1 (Urn1p)
- UTP14 (Utp14p)
- UTP22 (rRNA-processing protein UTP22)
- UTP4 (small subunit rRNA maturation protein UTP4)
- VAM6 (Vam6p)
- YRA1 (RNA-binding protein YRA1)
